Phenotype: parachordal cartilage
Species: Danio rerio
Database: ZFIN single-gene phenotypes, by affected structure or process
Description: Rod-shaped paired cartilages on either side of the notochord. They unite, forming the base of the chondrocranium and are replaced by the prootic bones.
Identifier: ZFA:0001423
Synonyms: parachordal cartilages
Parent terms: is a chondrocranium cartilage; part of otic region; part of occipital region; part of neurocranium
Child terms with annotated genes: basal plate cartilage (3)
Aspect: zebrafish anatomy

Genes whose perturbation gives this phenotype (18):
- med14 (mediator complex subunit 14): (absent) med14<s231/s231> ZDB-PUB-151111-3
- wnt9a (wingless-type MMTV integration site family, member 9A): (postero-lateral region aplastic) TU + MO1-wnt9a ZDB-PUB-101201-5
- gli1 (GLI family zinc finger 1): (fused with parachordal cartilage) gli1<ts269/ts269> ZDB-PUB-970210-11; (fused with parachordal cartilage) gli1<te370a/te370a> ZDB-PUB-970210-11; (fused with parachordal cartilage) gli1<tm276b/tm276b> ZDB-PUB-970210-11
- elf3 (E74 like ETS transcription factor 3): (absence of anatomical entity) AB + MO2-elf3 ZDB-PUB-221118-3; (absence of anatomical entity) AB + MO1-elf3 ZDB-PUB-221118-3
- disp1 (dispatched RND transporter family member 1): (fused with parachordal cartilage) disp1<ty60/ty60> ZDB-PUB-970210-11; (fused with parachordal cartilage) disp1<th6/th6> ZDB-PUB-970210-11; (fused with parachordal cartilage) disp1<tu214/tu214> ZDB-PUB-970210-11; 2 more
- gria2a (glutamate ionotropic receptor AMPA type subunit 2a): (decreased size) WT + MO1-gria2a ZDB-PUB-140514-8; (decreased size) WT + MO1-gria2a + MO4-tp53 ZDB-PUB-140514-8
- adarb1a (adenosine deaminase RNA specific B1a): (decreased size) WT + MO2-adarb1a ZDB-PUB-140514-8; (decreased size) WT + MO1-adarb1a ZDB-PUB-140514-8; (decreased size) WT + MO1-adarb1a + MO4-tp53 ZDB-PUB-140514-8
- nansa (N-acetylneuraminic acid synthase a): (morphology) WT + MO1-nansa ZDB-PUB-160524-3
- faf1 (Fas associated factor 1): (morphology) WT + MO1-faf1 ZDB-PUB-110214-3; (morphology) WT + MO2-faf1 ZDB-PUB-110214-3
- ham: (decreased size) ham<te296c/te296c> ZDB-PUB-970210-30; (decreased size) ham<to16/to16> ZDB-PUB-970210-30
- sox9a (SRY-box transcription factor 9a): (aplastic) sox9a<hi1134Tg> ZDB-PUB-050209-1
- fosab (Fos proto-oncogene, AP-1 transcription factor subunit b): (decreased size) WT + CRISPR1-fosab + CRISPR2-fosab ZDB-PUB-230904-62; (decreased size) WT + MO2-fosab ZDB-PUB-230904-62
- cyp26b1 (cytochrome P450 family 26 subfamily B member 1): (decreased size) cyp26b1<ti230g/ti230g> ZDB-PUB-970210-30; (malformed) cyp26b1<ti230g/ti230g> ZDB-PUB-081022-35; (malformed) WT + MO5-cyp26b1 ZDB-PUB-081022-35; 1 more
- foxh1 (forkhead box H1): (fused with parachordal cartilage) foxh1<ty68b/ty68b> ZDB-PUB-970210-11
- dmrt2b (doublesex and mab-3 related transcription factor 2b): (decreased size) dmrt2b<ioz21/ioz21> (TU) ZDB-PUB-181021-1; (decreased size) TU + MO3-dmrt2b ZDB-PUB-181021-1; (morphology) TU + MO3-dmrt2b ZDB-PUB-181021-1; 1 more
- rerea (arginine-glutamic acid dipeptide (RE) repeats a): (decreased size) rerea<tb210/tb210> ZDB-PUB-970210-29
- dzip1 (DAZ interacting zinc finger protein 1): (fused with parachordal cartilage) dzip1<ts294e/ts294e> ZDB-PUB-970210-11; (fused with parachordal cartilage) dzip1<tm79a/tm79a> ZDB-PUB-970210-11
- tbx1 (T-box transcription factor 1): (malformed) tbx1<tm208/tm208> ZDB-PUB-001017-2; (malformed) tbx1<tu285/tu285> ZDB-PUB-001017-2; (mislocalised posteriorly) tbx1<tu285/tu285> ZDB-PUB-970210-30; 1 more

Further genes annotated to more specific terms (2):
chn, sox9b
